BL2671 (FANCB)
Homo sapiens, Harmonizome dataset NURSA Protein Complexes

Set type: protein complex
Association: protein-protein complex associations by identification of protein in complex recovered using IP-MS
Measurement: protein complex by immuno-precipitation followed by mass spectrometry

Genes (161):
XRCC6, TBC1D15, TUBB2A, WRNIP1, ACTG2, EIF4G1, MYH9, CCT5, SF3B3, NONO, RPLP0, IPO5, TRIM21, USP28, CUL2, ACACB, DDX39A, RACGAP1, CNOT1, CCT8, HDAC1, ZAP70, NFIA, EIF4A3, FOXK1,
COPZ1, SEPTIN9, TBL3, NCBP3, EEF1A1, RANGAP1, MATR3, UFM1, NUDT16L1, RFC5, RPL30, FEN1, CAND1, SUMO1, ENOX1, FASN, RPS16, RPLP2, H2BC10, IRF2BP2, IQGAP1, DDX3X, RCOR1, NELFA, EEF1A2,
RANBP2, CCT4, RAB11FIP1, PFKP, GRB10, DIAPH3, TUBGCP2, MSH6, PLIN3, CKAP5, RCN1, RPS20, RPL11, NDRG1, CRBN, DYNLL1, MRTFB, EIF3M, SCLT1, SCRIB, HSP90AA1, HSPA2, HCFC1, LMNA, DDX3Y,
HSPA5, EIF4A2, ENOX2, RAVER1, HSPD1, PCBP2, MAP7D3, ARFGAP2, H2AC7, KIF11, RPS18, PAICS, RIF1, RPRD2, HNRNPU, DDX19A, TUBA3E, HSP90AB1, SRP14, KIF2C, API5, DSP, RGPD4, HSPA8, TUBB7P,
KATNAL2, PUF60, DDX46, MYH11, ACTG1, KPNB1, DYNLL2, NHERF1, TRIM28, TUBB, CCT3, AP1S3, GCN1, TUBB6, CCT6A, TP53BP1, EIF4A1, RFC4, CARD14, TPM4, DDB1, RGPD8, HSPA1B, ACTL6A, EIF3F,
HNRNPK, ZMYM4, HACL1, UBA52, GATAD2B, FANCE, ANLN, HSPA1L, MPHOSPH9, PTBP1, NDE1, GATAD2A, HDAC2, PCBP1, PRDX1, IRF2BP1, HSPA6, TUBB4B, PARP1, TARDBP, FAM13A, GTF2I, FUBP1, ACACA, MTA3,
PDXDC1, MTA2, SFPQ, COPG1, TBC1D8, EHD4, UBA5, TUBA1C, SEPTIN2, NIBAN2, UBE2I
